Organism: Homo sapiens
Source: Harmonizome dataset TISSUES Text-mining Tissue Protein Expression Evidence Scores
Set type: tissue
Association: protein-tissue associations from automated text-mining of biomedical literature
Measurement: association by text-mining

Genes (157):
OVGP1, KRT20, MUC2, NF1, KRT7, KRAS, MUC1, NRAS, SYP, SST, CDX2, TP53, CHGA, HRAS, MUC6, FAM3C, PGRMC2, ENO2, PTGES3, CDKN2A, MUC5B, ALPG, ALPL, ALPP, GAST,
GPS1, SMAD4, CCK, SHKBP1, APOLD1, HMX3, CRISP3, CHRM5, GGT1, ZNF197, MKI67, MUC7, TECTB, MLH1, CLGN, GPS2, CELA1, KRT17, CELA3B, HEXD, ESR1, RAD23B, SERPINA4, GGT2P, PGRMC1,
CA3, RNASEL, STAB2, MSLN, CA2, SLC29A1, IGFBP6, PCNA, SIX1, PTGES, FOXG1, APEX1, CHRM4, RERE, IGHV4-34, PGF, TACR3, ZNF135, AKR1C3, DNAH8, SLC25A4, PGR, BBS1, FOXI1, CCND1,
COPS2, CD79A, MSH6, ENPEP, VIP, CTAG2, FGB, B3GAT1, OR10R2, CCNH, CALCA, CTNNB1, OXTR, CALCB, WNT9B, COL4A2, ERBB2, GCG, IRX2-DT, ESRRB, ACR, MUC4, TFF3, SCGB2A2, CHFR,
GOT1, FDXR, CHRM1, TACR2, OTX2, CLDN4, PTGES2, MRC1, PTPRF, SERPINB8, APC, MSH2, MPIG6B, PIDD1, GREM1, PDPN, PCLAF, NOS1, FABP5, ADGRV1, CYS1, GOT2, S100A4, BMP5, DPP7,
MIR31, MED28, PTGS2, OTX1, EYA1, PRRC2A, RB1, ADAM2, AMY1B, AMY1C, IGFBP5, AMY1A, INS, FGF10, FOXJ1, SIL1, WNT2B, PIK3CA, HHAT, MAP3K20, XRCC3, GBX2, CD5, CEACAM5, MGAM,
HAS3, MRI1, DUT, WWOX, AFP, PPY, BCHE

Gene set: water vascular system
The water vascular system is a hydraulic system used by Echinoderms for locomotion, food and waste transportation, and respiration. Composed of water filled tube feet and ampulla, Echinoderms move by contracting the muscles around the ampulla forcing water in the tube feet, which causes the foot to extend propelling the animal forward. (BRENDA Tissue and Enzyme Source Ontology, BTO_0002125)
